# SEKI

Organism: Homo sapiens
Source: Enrichr library DepMap CRISPR GeneDependency CellLines 2023
Set type: genes whose CRISPR knockout reduces the fitness of a cancer cell line
Resource: https://depmap.org/

Genes (236):
ADM2, ADRM1, ADSS2, AHCYL1, AHR, AKIRIN1, AKTIP, ALG10B, AMY2A, AQP7, ARID1A, ARIH2, ASPM, ATP1B3, AVPR1A, B3GAT3, BET1, BRAF, BRAP, BRD2, BRD7, BRMS1, BTAF1, C19orf25, C1D,
C9orf78, CACNB3, CAD, CCDC137, CCDC142, CD276, CDC25A, CEP131, CEP135, CEP350, CHTF18, CHTF8, CHTOP, CIRSR, CNN2, CNOT2, CNOT9, COX18, COXFA4, CPAMD8, CR1L, CRYGC, CRYGD, CSH2, CSNK2A1,
CTAGE9, CUL2, DCAF15, DDA1, DDN, DERL2, DLST, DNAJA1, DPH1, DPY19L2, DRAP1, DSCC1, DUSP10, DUXA, E2F3, EED, EEFSEC, EGLN1, EHMT2, EIF5B, ELOA, ELOF1, EP300, EPSTI1, FAF2,
FAM117A, FAM50A, FAM91A1, FBLIM1, GMNN, GOLGA6B, GOLGA6D, GOT2, GPAT2, GZMH, H1-2, H2AC8, H3-3B, HADHA, HAPLN2, HAPSTR1, HIKESHI, HMGN1, HNRNPA1, HPS1, HSF1, HUS1, IFITM2, IFNA17, IGLON5,
IPPK, KEAP1, KGD4, KHSRP, KIAA1143, KLF7, KLHDC8A, KMT2D, KPNA2, KRABD5, KRT86, KRTAP5-3, LAGE3, LCE1B, LENG1, LIF, LLPH, LRRC37A2, LRRC37B, LSM12, MAF1, MAP1LC3B, MAP2K1, MAPK1, MATN1,
MDC1, MDM2, MDM4, MED24, MED7, METTL15, MIIP, MRPL50, MYO1H, NACA2, NFE2L3, NKAPD1, NME2, NPEPPS, NSMCE1, NSMCE2, NSMCE4A, NUTM2A, OGA, OR1E2, OR2L5, OR4C46, OR4K1, OR5L2, PABIR1,
PALB2, PDCL3, PEAR1, PEF1, PGM5, PNKP, PPM1G, PPP1R1A, PPP2R2A, PPP6C, PPP6R2, PRAMEF18, PRAMEF20, PRCC, PRDM10, PRKRIP1, PRR30, PSME3, PSMF1, PSTK, RAC3, RALGAPA1, RBIS, REV3L, RFWD3,
RNF168, RPL41, RPP25L, RPRD1B, RRAGA, RRP36, SDHAF2, SELENOP, SEPSECS, SGPP1, SH3BP5L, SINHCAF, SIX1, SLC25A10, SLC25A5, SLC38A2, SLC39A1, SLC3A2, SLC4A7, SLX9, SMARCA4, SNRNP48, SOX10, SOX5, SOX9,
SPATA31A7, SPICE1, SREK1, SSBP3, STARD7, STEEP1, STIP1, SUCLA2, TAF1D, TCERG1, THOC6, TMEM127, TMSB10, TPM2, TRIM43, TRIM54, TSC22D2, TSPYL5, TUBG2, UBE2F, UBE2O, UBE2S, UBE2V1, UBIAD1, UCHL5,
UCN, VTI1B, WAPL, WWTR1, XPR1, YBX3, YIPF5, ZFC3H1, ZNF236, ZNF24, ZNF468
